Organism: Homo sapiens
Source: ChEA3 tissue library, innate immunity
Content: genes co-expressed with the factor in samples of this tissue

Co-expressed genes (300):
MAGEB2, AGT, XAGE1A, ZNF280A, COL9A2, CAP1, FOXE1, INAVA, CCL21, PRR32, NFYC, C3orf80, NKX2-4, SHOX2, HMGA1P1, CYP19A1, NKX6-1, XAGE1B, ZFP69B, PPP1R2P4, DYNLT5, ZMPSTE24, BMP8B, PKDCC, SP9,
CITED4, DMRT2, SMAP2, HMGA1, RP11-726G23.10, SPNS2, DCAF12L1, SATB2, KNOP1P1, CTD-2620I22.2, PINLYP, FOXL2, YBX1P1, ROBO4, NT5C1A, APOC2, NOMO1, TRPM8, SQLE, NBPF4, YBX1, ADAMTS15, TMTC1, CSPG4P13, AR,
PCDHGA11, RP11-550F7.1, SPA17, ALX4, KCNQ4, PPT1, FOXJ3, BARX1, ADAMTS8, SZT2, NTSR1, SPATA31F3, TWIST1, ISM1, P3H1, CARS1P2, ZFP69, KLHL38, ULBP2, ERMAP, AC255361.1, PTGS1, TBX18, SHANK1, SLC22A31,
RP11-685B14.3, RP11-201K10.3, RFX8, EXO5, RLF, GLUD2, TDO2, DMRT3, MTSS1, BHLHE22, PABPC4, UCN2, CPNE2, VAV3, ADCY8, ZNF684, PRR16, PPFIBP1, MLNR, VSIG2, ABCC6, FAM91A3P, WIPF3, SPATA31F2P, CTPS1,
HMGN2P6, B4GALT3, MAP3K7CL, LRRC3B, RGS13, CSPG4, TRIT1, RP5-1052I5.2, NRGN, RP11-403I13.9, HDGF, PCM1, SLC20A1, MSL3B, DUSP9, LANCL3, PCDHB6, CMYA5, PEX5L, OXCT2, SPATA9, PPCS, PCDHB8, NBPF6, DUSP7,
KDM4A, RAB11FIP5, ZNF117, RP11-3J10.7, SYNJ2, RP11-488L18.4, FIBCD1, RPS6KA2, ERLIN2, GGTLC4P, PRAME, DPEP1, MID1IP1, EI24, MEIOB, SPRY2, ALKAL1, PPIE, MYEOV, SLC39A14, WT1, ENTR1P2, NKX3-2, HSPB7, SLC25A24P2,
DLX4, SLC20A2, XRCC1, SLC45A3, FOXD1, MFSD2A, CDK6, HSPE1P3, RP11-353N4.5, GABRR2, COX6A1P2, TTC29, NBPF22P, RP11-889L3.4, FAM86B3P, GPC3, PRRC2A, TMT1B, TUT7, ATP8B2, KCNIP2, XK, NOMO2, SRF, TBL2,
RTL3, HDAC9, SCMH1, MTND2P28, HMGN2P3, NOMO3, PCSK6, EPRS1, KIF17, ITGA5, FAM216B, GIPC3, ULBP3, STK10, AZU1, PCDH20, NKAIN1P1, ERMP1, HYOU1, HYDIN2, NOL6, KRT18P32, TRPC5OS, RARG, CDC42SE1,
TXNP5, C5AR2, MEF2D, RP11-488L18.6, RIMS3, TMPRSS11F, RASGRF1, TAF5L, HEYL, FBXO28, RP11-314A20.1, MAK16, IGFBP3, MYO1E, MCFD2, NOS2, RPL12P38, WDR26, POLR3D, APBB1IP, PHLDA1, CD109, TBX15, AMY1C, SASH1,
PTPN7, RPL13AP5, OR7E7P, CCDC144NL, KCNN2, DUSP6, VASP, FTH1P15, SLC22A16, CDK20, ZNF736P10Y, SACK1H, ISG20L2, OLA1, CES2, LIMS1, LASP1, WDR3, RP11-388K12.3, ATF6B, BRD2, RP11-347H15.1, BX842568.2, TSPYL5, GPATCH4,
PDE1B, MSN, GANAB, FXYD6P2, NT5E, CDH24, RP3-342P20.2, NXF3, TMEM215, PTGES3L-AARSD1, DOCK10, CARNS1, NANOGP3, ARHGAP30, MFSD2B, PENK, TBX20, ZNF697, CHSY1, CBS, S100A16, RADX, RP11-244F12.1, TMEM61, USP2,
UBE2Q1, IPCEF1, UBAP2L, NRG1, SLC41A1, FAR2, ADAM17, MBP, SPRED2, IRGQ, ATP6V1B1, EDEM3, SHC1, ABHD17AP5, ADPRHL1, MMP14, UTP25, AHCTF1, PRRC2C, ZC3H11A, SEC16A, RXFP1, ZNF281, KRT12, ASS1

Transcription factor: OTX1 (orthodenticle homeobox 1)
